Disease: Loeys-Dietz syndrome 2
Species: Caenorhabditis elegans
Database: Alliance of Genome Resources disease annotations
Description: A Loeys-Dietz syndrome that has material basis in heterozygous mutation in the TGFBR2 gene on chromosome 3p24.
Identifier: DOID:0070234
Synonyms: AAT3; familial thoracic aortic aneurysm 3; LDS2; Loeys-Dietz Syndrome, Type 2; Loeys-Dietz Syndrome, Type 2b; Marfan syndrome/Loeys-Dietz syndrome/familial thoracic aortic aneurysms and dissections
Parent terms: is a Loeys-Dietz syndrome; is a thoracic aortic aneurysm
Evidence codes: IEA electronic annotation

Associated genes (1):
- daf-4 (Cell surface receptor daf-4;Serine/threonine-protein kinase receptor;receptor protein serine/threonine kinase): implicated via orthology, IEA based on TGFBR2 (Hsa), tgfbr2b (Dre)
